neuroendocrine cell of epithelium of lobar bronchus, main bronchus
Homo sapiens, Human Reference Atlas ASCT+B tables

Located in: epithelium of main bronchus
Organ: main bronchus

Gene markers (8):
ASCL1 CALCA CDH1 CHGA ELF3 EPCAM FXYD3 GRP

Protein markers (5):
GRP, NRXN1, CALCA, CDH1, CDH18
